Organism: Homo sapiens
Source: Enrichr library HuBMAP ASCTplusB augmented 2022
Set type: marker genes of a cell type
Resource: https://hubmapconsortium.github.io/ccf-asct-reporter/

Genes (102):
- SIRPG (signal regulatory protein gamma)
- SPOCK2 (SPARC (osteonectin), cwcv and kazal like domains proteoglycan 2)
- TRAV9-2 (T cell receptor alpha variable 9-2)
- TRAV8-4 (T cell receptor alpha variable 8-4)
- UBASH3A (ubiquitin associated and SH3 domain containing A)
- GRAP2 (GRB2 related adaptor protein 2)
- ZNF831 (zinc finger protein 831)
- GATA3 (GATA binding protein 3)
- TRBV20-1 (T cell receptor beta variable 20-1)
- ICOS (inducible T cell costimulator)
- PLEKHB1 (pleckstrin homology domain containing B1)
- IL7R (interleukin 7 receptor)
- PVRIG (PVR related immunoglobulin domain containing)
- TRAV19 (T cell receptor alpha variable 19)
- TRAV8-6 (T cell receptor alpha variable 8-6)
- SAMD3 (sterile alpha motif domain containing 3)
- BCL11B (BCL11 transcription factor B)
- NLRC3 (NLR family CARD domain containing 3)
- TRAV21 (T cell receptor alpha variable 21)
- GZMK (granzyme K)
- TRAV17 (T cell receptor alpha variable 17)
- CD96 (CD96 molecule)
- GPR171 (G protein-coupled receptor 171)
- ITK (IL2 inducible T cell kinase)
- TRBV5-1 (T cell receptor beta variable 5-1)
- CD27 (CD27 molecule)
- NELL2 (neural EGFL like 2)
- CD40LG (CD40 ligand)
- PYHIN1 (pyrin and HIN domain family member 1)
- ETS1 (ETS proto-oncogene 1, transcription factor)
- TRBV10-3 (T cell receptor beta variable 10-3)
- LEF1 (lymphoid enhancer binding factor 1)
- CD3G (CD3 gamma subunit of T-cell receptor complex)
- CD247 (CD247 molecule)
- SKAP1 (src kinase associated phosphoprotein 1)
- CAMK4 (calcium/calmodulin dependent protein kinase IV)
- LTB (lymphotoxin beta)
- TRAV13-1 (T cell receptor alpha variable 13-1)
- IL24 (interleukin 24)
- CD28 (CD28 molecule)
- CD6 (CD6 molecule)
- GZMM (granzyme M)
- PRF1 (perforin 1)
- SIT1 (signaling threshold regulating transmembrane adaptor 1)
- TRAV13-2 (T cell receptor alpha variable 13-2)
- THEMIS (thymocyte selection associated)
- GIMAP5 (GTPase, IMAP family member 5)
- AQP3 (aquaporin 3 (Gill blood group))
- TRBV29-1 (T cell receptor beta variable 29-1)
- TRAV12-1 (T cell receptor alpha variable 12-1)
- SH2D1A (SH2 domain containing 1A)
- IL2RB (interleukin 2 receptor subunit beta)
- TRAV8-2 (T cell receptor alpha variable 8-2)
- TMEM204 (transmembrane protein 204)
- TRBV7-2 (T cell receptor beta variable 7-2)
- TC2N (tandem C2 domains, nuclear)
- TRBV7-9 (T cell receptor beta variable 7-9)
- CD3E (CD3 epsilon subunit of T-cell receptor complex)
- MAL (mal, T cell differentiation protein (MAL blood group))
- TRBV2 (T cell receptor beta variable 2)
- TRAV12-2 (T cell receptor alpha variable 12-2)
- LCK (LCK proto-oncogene, Src family tyrosine kinase)
- TRAV14DV4 (T cell receptor alpha variable 14/delta variable 4)
- TRBV9 (T cell receptor beta variable 9)
- PCED1B (PC-esterase domain containing 1B)
- TRAT1 (T cell receptor associated transmembrane adaptor 1)
- CD2 (CD2 molecule)
- TRBV3-1 (T cell receptor beta variable 3-1)
- TRBC2 (T cell receptor beta constant 2)
- CD8B (CD8 subunit beta)
- FCMR (Fc mu receptor)
- SLAMF6 (SLAM family member 6)
- TRDC (T cell receptor delta constant)
- TRBV19 (T cell receptor beta variable 19)
- TRAV26-1 (T cell receptor alpha variable 26-1)
- IKZF3 (IKAROS family zinc finger 3)
- TRBV5-4 (T cell receptor beta variable 5-4)
- TIGIT (T cell immunoreceptor with Ig and ITIM domains)
- CD3D (CD3 delta subunit of T-cell receptor complex)
- TCF7 (transcription factor 7)
- SH2D2A (SH2 domain containing 2A)
- TNFRSF25 (TNF receptor superfamily member 25)
- CD7 (CD7 molecule)
- SEPTIN1 (septin 1)
- RP11-23J18.1
- TRAV3 (T cell receptor alpha variable 3)
- TRAC (T cell receptor alpha constant)
- TRBV6-5 (T cell receptor beta variable 6-5)
- ZAP70 (zeta chain of T cell receptor associated protein kinase 70)
- SCML4 (Scm polycomb group protein like 4)
- TRAV4 (T cell receptor alpha variable 4)
- GIMAP1 (GTPase, IMAP family member 1)
- GZMA (granzyme A)
- TRAV29DV5 (T cell receptor alpha variable 29/delta variable 5)
- CD5 (CD5 molecule)
- KLRB1 (killer cell lectin like receptor B1)
- CCR7 (C-C motif chemokine receptor 7)
- IL32 (interleukin 32)
- TRBC1 (T cell receptor beta constant 1)
- TRBV6-1 (T cell receptor beta variable 6-1)
- LBH (LBH regulator of Wnt signaling pathway)
- TRAV12-3 (T cell receptor alpha variable 12-3)

Set: Naive Thymus-Derived CD4-positive, Alpha-Beta T cell - Blood
